# G protein-coupled adenosine receptor activity

Organism: Rattus norvegicus
Source: Gene Ontology annotations
Aspect: molecular function
Evidence codes: IBA biological aspect of ancestor; IDA direct assay; IEA electronic annotation; ISO sequence orthology; TAS traceable author statement

Combining with adenosine and transmitting the signal across the membrane by activating an associated G-protein; promotes the exchange of GDP for GTP on the alpha subunit of a heterotrimeric G-protein complex.

Genes annotated directly (5):
- P2ry12 (purinergic receptor P2Y12): enables, ISO
- Adora2a (adenosine A2a receptor): enables, TAS PMID:12189203; IDA PMID:12590138; TAS; IEA; 2 more
- Adora3 (adenosine A3 receptor): enables, IDA PMID:1323836; IEA; IBA; ISO
- Adora1 (adenosine A1 receptor): enables, IDA PMID:11390975; TAS PMID:12153486; IDA PMID:9261808; IEA; 1 more
- Adora2b (adenosine A2B receptor): enables, IEA; IBA; ISO

Identifier: GO:0001609
Synonyms: adenosine receptor activity, G protein coupled; adenosine receptor activity, G-protein coupled; G protein coupled adenosine receptor activity; G-protein coupled adenosine receptor activity; P1 receptor
Parent terms: is a G protein-coupled receptor activity
